Organism: Homo sapiens
Source: Enrichr library Rare Diseases GeneRIF Gene Lists
Set type: genes associated with a disease
Resource: https://www.ncbi.nlm.nih.gov/gene/about-generif

Genes (144):
MIR196B, IFNA1, IFNA17, IFIT3, DNM1L, TAOK1, CLEC5A, GZMB, LGALS9, HMOX1, TREM1, IFNB1, CXCL10, HSPA5, RAB18, NLRP3, MMP9, CRP, ITGAV, MIR1246, CGAS, LGALS3BP, IL15, MIR21, MIR320A,
MAPK3, LAMP1, PLCE1, HMGB1, HAVCR1, FCGR1A, PRKRA, NEAT1, MRC1, MBL2, LCN2, IFI27, ADIPOQ, CTSL, KDR, RIGI, FURIN, TRIM25, SYK, IL2, STING1, TPSAB1, ABCF1, OAS1, TLR3,
DLL4, ANGPT2, F3, ADA2, HNRNPC, IL33, MAVS, FASN, HLA-DRB1, TNFRSF9, MIR150, CCL5, IL1RN, TPCN2, IL15RA, CSK, CXCR3, HNRNPK, COG1, KEAP1, ITCH, TGFB1, DAXX, NFKB1, TYRO3,
MIR378A, CXCL11, PAX5, MIR146A, MMP2, PLAAT4, SHFL, FCGR2A, GBF1, NEK2, IL21, MIR548G, HLA-A, MYD88, PML, RETREG1, G3BP1, TLR7, VWF, ATP1A1, CD27, OAS3, CCR5, FLT1, HGF,
DROSHA, DGCR8, ICAM1, IL33R, MICB, CD163, JUN, DDX3X, GAS6, BAK1, IL10, VDAC1, MAPK1, DLL1, ANGPT1, TRIM6, RSAD2, KIR3DL1, LGALS1, WWP1, IL1B, BAG3, HLA-B, IFIH1, CD83,
TPCN1, DDX21, DICER1, IL6, IL18, NPC1, CD209, P2RX7, TLR10, NUDT16, CCL2, SQSTM1, CMA1, PLAT, TNF, EXT1, TLR4, VEGFA, IPO5

Gene set: Hemorrhagic fever
